Organism: Mus musculus
Source: miEAA, miRBase Seed family mature

microRNAs (2):
- mmu-miR-1968-5p
- mmu-miR-12186-3p

microRNA set: GCAGCUG
